# CHD1 (chromodomain helicase DNA binding protein 1) (part 3 of 4)

Organism: Homo sapiens
Source: TFLink, small- and large-scale evidence

Targets, continued:
MRPL49, MRPL50, MRPL51, MRPL52, MRPL53, MRPL54, MRPL55, MRPL57, MRPL58, MRPL9, MRPS10, MRPS11, MRPS12, MRPS14, MRPS15, MRPS16, MRPS17, MRPS18A, MRPS18B, MRPS18C, MRPS2, MRPS21, MRPS22, MRPS23, MRPS24,
MRPS25, MRPS26, MRPS27, MRPS28, MRPS30, MRPS31, MRPS33, MRPS34, MRPS35, MRPS6, MRPS7, MRPS9, MRRF, MRS2, MRTFA, MRTFB, MRTO4, MSANTD2, MSANTD3, MSANTD4, MSC, MSH2, MSH3, MSH4, MSH5,
MSH6, MSI1, MSI2, MSL1, MSL2, MSL3, MSLN, MSMO1, MSMP, MSRA, MSRB1, MSRB3, MST1, MST1R, MSTO1, MSX1, MT-CO1, MT-CYB, MT-ND1, MT-ND2, MT-ND3, MT-ND4, MT-ND4L, MT-ND5, MT-ND6,
MT1E, MT1F, MT1G, MT1H, MT1M, MT1X, MT2A, MTA1, MTA2, MTA3, MTAP, MTARC1, MTARC2, MTBP, MTCH1, MTCH2, MTCL1, MTCL2, MTCL3, MTCP1, MTDH, MTERF1, MTERF3, MTERF4, MTF1,
MTF2, MTFMT, MTFP1, MTFR1, MTFR1L, MTFR2, MTG1, MTG2, MTHFD1, MTHFD1L, MTHFD2, MTHFD2L, MTHFR, MTHFS, MTHFSD, MTIF2, MTIF3, MTLN, MTM1, MTMR10, MTMR11, MTMR12, MTMR14, MTMR2, MTMR3,
MTMR4, MTMR7, MTMR9, MTNAP1, MTO1, MTOR, MTPAP, MTPN, MTR, MTRES1, MTREX, MTRF1, MTRF1L, MTRFR, MTRR, MTSS1, MTSS2, MTTP, MTURN, MTUS1, MTUS2, MTX1, MTX3, MUC1, MUC12,
MUC17, MUC2, MUC3A, MUC4, MUC5AC, MUC6, MUL1, MUS81, MUTYH, MVB12A, MVB12B, MVD, MVK, MX1, MX2, MXD1, MXD3, MXD4, MXI1, MXRA7, MXRA8, MYADM, MYB, MYBBP1A, MYBL1,
MYBPC1, MYBPC3, MYC, MYCBP, MYCBP2, MYCL, MYCN, MYD88, MYDGF, MYEF2, MYEOV, MYG1, MYH10, MYH11, MYH15, MYH9, MYL11, MYL12A, MYL12B, MYL3, MYL4, MYL5, MYL6, MYL6B, MYL9,
MYLIP, MYLK3, MYMK, MYNN, MYO10, MYO15B, MYO18A, MYO19, MYO1B, MYO1C, MYO1D, MYO1E, MYO1F, MYO1G, MYO1H, MYO3A, MYO5A, MYO5C, MYO6, MYO7A, MYO9A, MYO9B, MYOCD, MYOD1, MYOF,
MYOM3, MYORG, MYOZ3, MYPN, MYPOP, MYRF, MYRIP, MYSM1, MYT1, MYT1L, MZB1, MZF1, MZT1, MZT2A, MZT2B, N4BP1, N4BP2, N4BP2L1, N4BP2L2, N4BP3, NAA10, NAA11, NAA15, NAA16, NAA20,
NAA25, NAA30, NAA35, NAA38, NAA40, NAA50, NAA60, NAA80, NAAA, NAALAD2, NAALADL2, NAB1, NAB2, NABP1, NABP2, NACA, NACC1, NACC2, NADK, NADK2, NADSYN1, NAE1, NAF1, NAGA, NAGK,
NAGLU, NAGPA, NAIF1, NALCN, NALF1, NALF2, NAMPT, NANOS1, NANOS3, NANP, NANS, NAP1L1, NAP1L2, NAP1L3, NAP1L4, NAP1L5, NAPA, NAPB, NAPEPLD, NAPG, NAPRT, NARF, NARS1, NARS2, NASP,
NAT10, NAT14, NAT9, NATD1, NAV1, NAV2, NAXE, NBAS, NBDY, NBEA, NBEAL1, NBEAL2, NBL1, NBN, NBPF1, NBPF11, NBPF12, NBPF3, NBR1, NCAM2, NCAPD2, NCAPD3, NCAPG, NCAPG2, NCAPH,
NCAPH2, NCBP1, NCBP2, NCBP2AS2, NCBP3, NCDN, NCEH1, NCK1, NCK2, NCKAP1, NCKAP1L, NCKAP5L, NCLN, NCOA1, NCOA2, NCOA3, NCOA4, NCOA5, NCOA6, NCOA7, NCOR1, NCOR2, NCR3, NCR3LG1, NCS1,
NCSTN, NDC80, NDE1, NDEL1, NDFIP1, NDFIP2, NDNF, NDOR1, NDP, NDRG1, NDRG2, NDRG3, NDRG4, NDST1, NDST2, NDST3, NDUFA1, NDUFA10, NDUFA11, NDUFA12, NDUFA13, NDUFA2, NDUFA3, NDUFA5, NDUFA6,
NDUFA7, NDUFA8, NDUFA9, NDUFAB1, NDUFAF1, NDUFAF2, NDUFAF3, NDUFAF4, NDUFAF5, NDUFAF6, NDUFAF7, NDUFAF8, NDUFB1, NDUFB10, NDUFB11, NDUFB2, NDUFB3, NDUFB4, NDUFB5, NDUFB6, NDUFB7, NDUFB8, NDUFB9, NDUFC1, NDUFC2,
NDUFC2-KCTD14, NDUFS1, NDUFS2, NDUFS3, NDUFS4, NDUFS5, NDUFS6, NDUFS7, NDUFS8, NDUFV1, NDUFV2, NDUFV3, NEBL, NECAB1, NECAB3, NECAP1, NECAP2, NECTIN1, NECTIN2, NECTIN3, NEDD1, NEDD4, NEDD4L, NEDD8, NEDD8-MDP1,
NEDD9, NEFL, NEFM, NEGR1, NEIL1, NEIL2, NEK1, NEK11, NEK2, NEK4, NEK5, NEK6, NEK7, NEK8, NEK9, NELFA, NELFB, NELFCD, NELFE, NELL1, NELL2, NEMF, NEMP1, NEMP2, NEO1,
NES, NET1, NETO1, NETO2, NEU1, NEU4, NEURL1, NEURL2, NEURL3, NEURL4, NEUROD1, NEUROG3, NEXN, NF1, NF2, NFASC, NFAT5, NFATC1, NFATC2, NFATC2IP, NFATC3, NFATC4, NFE2, NFE2L1, NFE2L2,
NFIA, NFIB, NFIC, NFIL3, NFIX, NFKB1, NFKB2, NFKBIA, NFKBIB, NFKBID, NFKBIE, NFKBIL1, NFKBIZ, NFRKB, NFS1, NFU1, NFX1, NFXL1, NFYA, NFYB, NFYC, NGDN, NGEF, NGF, NGFR,
NGLY1, NGRN, NHEJ1, NHERF1, NHERF2, NHLRC1, NHLRC2, NHLRC3, NHLRC4, NHP2, NHS, NHSL1, NHSL2, NHSL3, NIBAN1, NIBAN2, NIBAN3, NICN1, NICOL1, NID1, NID2, NIF3L1, NIFK, NIN, NINJ1,
NINL, NIP7, NIPA1, NIPA2, NIPAL1, NIPAL2, NIPAL4, NIPBL, NIPSNAP1, NIPSNAP2, NIPSNAP3A, NISCH, NIT1, NIT2, NKAIN1, NKAIN2, NKAIN3, NKAIN4, NKAP, NKD2, NKIRAS1, NKIRAS2, NKPD1, NKRF, NKTR,
NKX1-2, NKX2-1, NKX2-2, NKX2-5, NKX2-6, NKX2-8, NKX3-1, NKX3-2, NKX6-1, NKX6-2, NLE1, NLGN1, NLGN2, NLGN4X, NLGN4Y, NLK, NLN, NLRC3, NLRC5, NLRP12, NLRP14, NLRP7, NLRX1, NMB, NMBR,
NMD3, NME1, NME2, NME3, NME4, NME6, NME7, NME9, NMI, NMNAT1, NMNAT2, NMRAL1, NMRK1, NMRK2, NMT1, NMT2, NMU, NNAT, NNMT, NNT, NOA1, NOAZFP, NOB1, NOC2L, NOC3L,
NOC4L, NOCT, NOD1, NOD2, NODAL, NOG, NOL10, NOL11, NOL12, NOL3, NOL4, NOL4L, NOL6, NOL7, NOL8, NOL9, NOLC1, NOM1, NOP10, NOP14, NOP16, NOP2, NOP53, NOP56, NOP58,
NOP9, NOPCHAP1, NOS1AP, NOS3, NOSIP, NOTCH1, NOTCH2NLA, NOTCH3, NOTO, NOTUM, NOVA1, NOVA2, NOX4, NOX5, NOXA1, NOXO1, NOXRED1, NPAS1, NPAS2, NPAS3, NPAS4, NPAT, NPB, NPBWR2, NPC1,
NPC2, NPDC1, NPEPL1, NPFF, NPFFR1, NPHP1, NPHP3, NPHP4, NPHS1, NPHS2, NPIPB2, NPL, NPLOC4, NPM1, NPM2, NPM3, NPNT, NPR1, NPR2, NPR3, NPRL2, NPRL3, NPTN, NPTX1, NPTXR,
NPW, NPY1R, NPY2R, NPY5R, NQO1, NQO2, NR0B2, NR1D1, NR1D2, NR1H2, NR1H3, NR2C1, NR2C2, NR2C2AP, NR2E1, NR2F1, NR2F2, NR2F6, NR3C1, NR3C2, NR4A1, NR4A2, NR4A3, NR5A2, NR6A1,
NRARP, NRAS, NRBF2, NRBP1, NRBP2, NRCAM, NRDC, NRDE2, NREP, NRF1, NRG1, NRG2, NRG3, NRG4, NRIP1, NRIP3, NRK, NRL, NRN1, NRN1L, NRP1, NRP2, NRROS, NRSN2, NRXN1,
NRXN2, NSA2, NSD1, NSD2, NSD3, NSDHL, NSFL1C, NSG2, NSL1, NSMAF, NSMCE1, NSMCE2, NSMCE3, NSMCE4A, NSMF, NSRP1, NSUN2, NSUN3, NSUN4, NSUN5, NSUN6, NSUN7, NT5C, NT5C2, NT5C3A,
NT5DC1, NT5DC2, NT5DC3, NT5DC4, NT5E, NT5M, NTAN1, NTAQ1, NTF3, NTHL1, NTM, NTMT1, NTN3, NTN4, NTNG1, NTNG2, NTPCR, NTRK1, NTRK2, NTRK3, NTSR1, NUAK1, NUAK2, NUBP1, NUBP2,
NUBPL, NUCB1, NUCB2, NUCKS1, NUCLEOLIN, NUDC, NUDCD1, NUDCD2, NUDCD3, NUDT1, NUDT11, NUDT12, NUDT13, NUDT15, NUDT16, NUDT16L1, NUDT17, NUDT18, NUDT19, NUDT2, NUDT21, NUDT22, NUDT3, NUDT4, NUDT4B,
NUDT5, NUDT6, NUDT7, NUDT8, NUDT9, NUF2, NUFIP1, NUFIP2, NUMA1, NUMB, NUMBL, NUP107, NUP133, NUP153, NUP155, NUP160, NUP188, NUP205, NUP210, NUP214, NUP35, NUP37, NUP42, NUP43, NUP50,
NUP54, NUP58, NUP62, NUP85, NUP88, NUP93, NUP98, NUS1, NUSAP1, NUTF2, NUTM1, NVL, NWD2, NXF1, NXN, NXNL2, NXPE3, NXPH1, NXPH2, NXPH4, NXT1, NYAP1, OAF, OARD1, OAS3,
OASL, OAT, OAZ1, OAZ2, OAZ3, OBI1, OBSCN-AS1, OBSL1, OCC1, OCEL1, OCIAD1, OCIAD2, OCLN, OCRL, ODAD1, ODAD2, ODAD3, ODAD4, ODC1, ODF1, ODF2, ODF2L, ODF4, ODR4, OFD1,
OGA, OGDH, OGFOD1, OGFOD2, OGFOD3, OGFR, OGFRL1, OGG1, OGN, OGT, OIP5, OLA1, OLAH, OLFM1, OLFM2, OLFM3, OLFML2A, OLFML2B, OLFML3, OLIG1, OLIG3, OLR1, OMA1, OMD, ONECUT2,
OOEP, OPA1, OPCML, OPHN1, OPLAH, OPN3, OPN4, OPRD1, OPRK1, OPRL1, OPRM1, OPTN, OR11A1, OR14A16, OR8G5, ORAI1, ORAI3, ORC1, ORC2, ORC3, ORC4, ORC5, ORC6, ORMDL1, ORMDL2,
ORMDL3, OS9, OSBP, OSBP2, OSBPL10, OSBPL11, OSBPL1A, OSBPL2, OSBPL3, OSBPL5, OSBPL6, OSBPL7, OSBPL8, OSBPL9, OSCAR, OSCP1, OSER1, OSGEP, OSGEPL1, OSGIN1, OSGIN2, OSMR, OSR1, OSR2, OST4,
OSTC, OSTF1, OSTM1, OTOP1, OTOP2, OTP, OTUB1, OTUD1, OTUD3, OTUD4, OTUD5, OTUD6B, OTUD7B, OTULIN, OTULINL, OTX1, OTX2, OVCA2, OVOL2, OVOL3, OXA1L, OXCT1, OXLD1, OXNAD1, OXR1,
OXSM, OXSR1, P2RX1, P2RX2, P2RX4, P2RX5, P2RX6, P2RY1, P2RY11, P2RY2, P3H1, P3H2, P3H3, P3H4, P4HA1, P4HA2, P4HB, P4HTM, PA2G4, PAAF1, PAAT, PABIR1, PABPC1, PABPC1L, PABPC4,
PABPC4L, PABPN1, PACC1, PACRG, PACS1, PACS2, PACSIN1, PACSIN2, PACSIN3, PAF1, PAFAH1B1, PAFAH1B2, PAFAH1B3, PAFAH2, PAG1, PAGR1, PAH, PAICS, PAIP1, PAIP2, PAIP2B, PAK1, PAK1IP1, PAK2, PAK4,
PALB2, PALD1, PALLD, PALM2AKAP2, PALMD, PALS1, PALS2, PAM, PAM16, PAMR1, PAN2, PAN3, PANK1, PANK2, PANK3, PANO1, PANX1, PAOX, PAPLN, PAPOLA, PAPOLG, PAPPA, PAPSS1, PAPSS2, PAQR3,
PAQR4, PAQR5, PAQR6, PAQR8, PAQR9, PARD3, PARD3B, PARD6A, PARD6B, PARD6G, PARG, PARK7, PARL, PARM1, PARN, PARP1, PARP10, PARP12, PARP14, PARP15, PARP16, PARP2, PARP3, PARP4, PARP6,
PARP8, PARP9, PARPBP, PARS2, PARVA, PARVB, PARVG, PASK, PATJ, PATL1, PATL2, PATZ1, PAWR, PAX1, PAX2, PAX3, PAX5, PAX6, PAX7, PAX8, PAX9, PAXBP1, PAXIP1, PAXX, PBLD,
PBRM1, PBX1, PBX2, PBX3, PBX4, PBXIP1, PC, PCBD1, PCBD2, PCBP1, PCBP2, PCBP3, PCBP4, PCCA, PCCB, PCDH1, PCDH10, PCDH12, PCDH15, PCDH17, PCDH18, PCDH19, PCDH20, PCDH7, PCDH8,
PCDH9, PCDHA10, PCDHA13, PCDHA4, PCDHAC1, PCDHAC2, PCDHB2, PCDHB9, PCDHGA10, PCDHGA12, PCDHGC4, PCDHGC5, PCED1B, PCF11, PCGF1, PCGF2, PCGF3, PCGF5, PCGF6, PCID2, PCIF1, PCK2, PCLAF, PCM1, PCMT1,
PCMTD1, PCMTD2, PCNA, PCNP, PCNT, PCNX1, PCNX2, PCNX3, PCNX4, PCOLCE, PCOLCE2, PCSK1, PCSK4, PCSK5, PCSK6, PCSK7, PCSK9, PCTP, PCYOX1, PCYOX1L, PCYT1A, PCYT1B, PCYT2, PDAP1, PDCD10,
PDCD11, PDCD1LG2, PDCD2, PDCD2L, PDCD4, PDCD5, PDCD6, PDCD6IP, PDCD7, PDCL, PDCL3, PDE10A, PDE11A, PDE12, PDE1B, PDE1C, PDE2A, PDE3A, PDE3B, PDE4A, PDE4B, PDE4C, PDE4D, PDE4DIP, PDE5A,
PDE6D, PDE7A, PDE7B, PDE8A, PDE9A, PDF, PDGFA, PDGFB, PDGFC, PDGFD, PDGFRA, PDGFRB, PDHA1, PDHA2, PDHB, PDHX, PDIA2, PDIA3, PDIA4, PDIA5, PDIA6, PDIK1L, PDK1, PDK2, PDK3,
PDK4, PDLIM1, PDLIM2, PDLIM4, PDLIM5, PDLIM7, PDP1, PDPN, PDRG1, PDS5A, PDS5B, PDSS1, PDSS2, PDXDC1, PDXK, PDXP, PDZD11, PDZD2, PDZD7, PDZD8, PDZD9, PDZRN3, PDZRN4, PEAK1, PEAR1,
PEBP1, PEBP4, PECR, PEDS1, PEDS1-UBE2V1, PEF1, PEG10, PEG3, PELI1, PELI2, PELI3, PELO, PELP1, PEMT, PENK, PEPD, PER1, PER2, PER3, PERP, PET100, PET117, PEX1, PEX10, PEX11B,
PEX11G, PEX12, PEX13, PEX14, PEX16, PEX19, PEX2, PEX26, PEX3, PEX39, PEX5, PEX5L, PEX6, PEX7, PFAS, PFDN1, PFDN2, PFDN4, PFDN5, PFDN6, PFKFB1, PFKFB2, PFKFB3, PFKFB4, PFKL,
PFKM, PFKP, PFN1, PFN2, PFN3, PFN4, PGAM1, PGAM2, PGAM5, PGAP1, PGAP2, PGAP3, PGAP4, PGAP6, PGBD1, PGBD2, PGBD3, PGBD4, PGBD5, PGCKA1, PGD, PGF, PGGHG, PGGT1B, PGK1,
PGLS, PGM1, PGM2, PGM2L1, PGM3, PGP, PGPEP1, PGR, PGRMC1, PGRMC2, PGS1, PHACTR1, PHACTR2, PHACTR4, PHAF1, PHB2, PHC1, PHC2, PHC3, PHETA1, PHETA2, PHF1, PHF10, PHF11, PHF12,
PHF13, PHF14, PHF19, PHF2, PHF20, PHF20L1, PHF21A, PHF21B, PHF23, PHF3, PHF5A, PHF6, PHF7, PHF8, PHGDH, PHIP, PHKA1, PHKA2, PHKB, PHKG1, PHKG2, PHLDA1, PHLDA2, PHLDA3, PHLDB1,
PHLDB2, PHLPP1, PHLPP2, PHOSPHO1, PHOSPHO2, PHOX2B, PHPT1, PHRF1, PHTF1, PHTF2, PHYH, PHYHIP, PHYHIPL, PHYKPL, PI16, PI4K2A, PI4K2B, PI4KA, PI4KB, PIANP, PIAS1, PIAS2, PIAS3, PIAS4, PIBF1,
PICALM, PICK1, PIDD1, PIERCE1, PIERCE2, PIEZO1, PIEZO2, PIF1, PIGA, PIGB, PIGBOS1, PIGC, PIGF, PIGG, PIGH, PIGK, PIGL, PIGM, PIGN, PIGO, PIGP, PIGQ, PIGS, PIGT, PIGU,
PIGV, PIGW, PIGX, PIGY, PIGZ, PIH1D1, PIH1D2, PIK3AP1, PIK3C2A, PIK3C2B, PIK3C3, PIK3CA, PIK3CB, PIK3CD, PIK3IP1, PIK3R1, PIK3R2, PIK3R3, PIK3R4, PIK3R5, PIKFYVE, PILRA, PIM1, PIM2, PIM3,
PIMREG, PIN1, PIN4, PINK1, PINLYP, PINX1, PIP4K2A, PIP4K2B, PIP4K2C, PIP4P1, PIP4P2, PIP5K1A, PIP5K1B, PIP5K1C, PIP5KL1, PIPOX, PISD, PITHD1, PITPNA, PITPNB, PITPNC1, PITPNM1, PITPNM2, PITPNM3, PITRM1,
PITX1, PITX2, PIWIL4, PJA2, PJVK, PKD1L2, PKD2, PKD2L2, PKDCC, PKDREJ, PKHD1L1, PKIA, PKIB, PKIG, PKLR, PKM, PKMYT1, PKN1, PKN2, PKN3, PKNOX1, PKNOX2, PKP2, PKP3, PKP4,
PLA2G12A, PLA2G15, PLA2G1B, PLA2G2A, PLA2G4B, PLA2G4C, PLA2G4D, PLA2G6, PLA2G7, PLAA, PLAAT1, PLAAT3, PLAAT5, PLAC8, PLAC9, PLAG1, PLAGL1, PLAGL2, PLAU, PLAUR, PLBD1, PLBD2, PLCB1, PLCB2, PLCB3,
PLCB4, PLCD1, PLCD3, PLCG1, PLCG2, PLCH1, PLCL1, PLCXD1, PLCXD2, PLCXD3, PLCZ1, PLD1, PLD2, PLD3, PLD4, PLD5, PLD6, PLEC, PLEK2, PLEKHA1, PLEKHA2, PLEKHA3, PLEKHA4, PLEKHA5, PLEKHA6,
PLEKHA7, PLEKHA8, PLEKHB1, PLEKHB2, PLEKHD1, PLEKHF1, PLEKHF2, PLEKHG1, PLEKHG2, PLEKHG3, PLEKHG4, PLEKHG4B, PLEKHG5, PLEKHG7, PLEKHH1, PLEKHH2, PLEKHH3, PLEKHJ1, PLEKHM1, PLEKHM2, PLEKHM3, PLEKHN1, PLEKHO1, PLEKHO2, PLGRKT,
PLIN2, PLIN3, PLK1, PLK2, PLK3, PLK4, PLK5, PLLP, PLOD1, PLOD2, PLOD3, PLP2, PLPBP, PLPP1, PLPP2, PLPP3, PLPP5, PLPP6, PLPPR1, PLPPR2, PLPPR3, PLPPR5, PLRG1, PLS1, PLS3,
PLSCR1, PLSCR2, PLSCR3, PLSCR4, PLTP, PLXDC1, PLXDC2, PLXNA2, PLXNA3, PLXNA4, PLXNB1, PLXNB2, PLXNC1, PLXND1, PM20D2, PMAIP1, PMEL, PMF1, PML, PMM1, PMM2, PMP22, PMPCA, PMPCB, PMS1,
PMS2, PMVK, PNCK, PNISR, PNKD, PNKP, PNMA1, PNMA2, PNMA8A, PNMA8B, PNMT, PNN, PNO1, PNP, PNPLA1, PNPLA2, PNPLA3, PNPLA5, PNPLA6, PNPLA7, PNPLA8, PNPO, PNPT1, PNRC1, PNRC2,
POC1A, POC1B, POC5, PODNL1, PODXL, POFUT1, POFUT2, POFUT3, POFUT4, POGK, POGLUT1, POGLUT2, POGLUT3, POGZ, POLA1, POLA2, POLB, POLD1, POLD2, POLD3, POLD4, POLDIP2, POLDIP3, POLE, POLE2,
POLE3, POLE4, POLG, POLG2, POLH, POLI, POLK, POLL, POLM, POLN, POLQ, POLR1A, POLR1B, POLR1C, POLR1D, POLR1E, POLR1F, POLR1G, POLR1H, POLR2A, POLR2B, POLR2C, POLR2D, POLR2E, POLR2F,
POLR2G, POLR2H, POLR2I, POLR2J3, POLR2K, POLR2L, POLR2M, POLR3A, POLR3B, POLR3C, POLR3D, POLR3E, POLR3G, POLR3GL, POLR3H, POLR3K, POM121, POM121C, POMC, POMGNT1, POMGNT2, POMK, POMP, POMT1, POMT2,
POMZP3, PON1, PON2, PON3, POP1, POP4, POP5, POP7, POPDC1, POPDC3, POR, PORCN, POT1, POU2AF3, POU2F1, POU2F2, POU3F1, POU3F2, POU3F3, POU4F1, POU4F2, POU4F3, POU6F1, POU6F2, PPA1,
PPA2, PPAN, PPARA, PPARD, PPARG, PPARGC1B, PPAT, PPCDC, PPCS, PPDPF, PPEF1, PPFIA1, PPFIA2, PPFIA3, PPFIA4, PPFIBP1, PPFIBP2, PPHLN1, PPIA, PPIB, PPIC, PPID, PPIE, PPIF, PPIG,
PPIH, PPIL1, PPIL2, PPIL3, PPIL4, PPIL6, PPIP5K2, PPM1A, PPM1B, PPM1D, PPM1E, PPM1F, PPM1G, PPM1H, PPM1J, PPM1K, PPM1L, PPM1M, PPM1N, PPME1, PPOX, PPP1CA, PPP1CB, PPP1CC, PPP1R10,
PPP1R11, PPP1R12A, PPP1R12B, PPP1R12C, PPP1R13B, PPP1R13L, PPP1R14A, PPP1R14B, PPP1R14D, PPP1R15A, PPP1R15B, PPP1R16A, PPP1R16B, PPP1R18, PPP1R1A, PPP1R1B, PPP1R2, PPP1R21, PPP1R26, PPP1R2B, PPP1R35, PPP1R37, PPP1R3B, PPP1R3C, PPP1R3D,
PPP1R3E, PPP1R3F, PPP1R42, PPP1R7, PPP1R8, PPP1R9A, PPP1R9B, PPP2CA, PPP2R1A, PPP2R1B, PPP2R2A, PPP2R2B, PPP2R2C, PPP2R2D, PPP2R3A, PPP2R3B, PPP2R3C, PPP2R5A, PPP2R5B, PPP2R5C, PPP2R5D, PPP2R5E, PPP3CA, PPP3CB, PPP3CC,
PPP3R1, PPP4C, PPP4R1, PPP4R2, PPP4R3A, PPP4R3B, PPP4R4, PPP5C, PPP5D1P, PPP6C, PPP6R1, PPP6R2, PPP6R3, PPRC1, PPT1, PPT2, PPTC7, PPWD1, PPY, PQBP1, PRAC1, PRAC2, PRADC1, PRAG1, PRAME,
PRC1, PRCC, PRCD, PRCP, PRDM1, PRDM10, PRDM11, PRDM12, PRDM13, PRDM14, PRDM15, PRDM16, PRDM2, PRDM4, PRDM5, PRDM6, PRDM8, PRDX1, PRDX2, PRDX3, PRDX4, PRDX5, PRDX6, PREB, PRELID1,
PRELID2, PRELID3A, PRELID3B, PREP, PREPL, PREX1, PREX2, PRH1, PRICKLE1, PRICKLE2, PRICKLE3, PRICKLE4, PRIM1, PRIM2, PRIMA1, PRIMPOL, PRKAA1, PRKAA2, PRKAB1, PRKAB2, PRKACA, PRKACB, PRKAG1, PRKAG2, PRKAG3,
PRKAR1A, PRKAR1B, PRKAR2A, PRKCA, PRKCB, PRKCD, PRKCE, PRKCG, PRKCH, PRKCI, PRKCQ, PRKCSH, PRKCZ, PRKD1, PRKD2, PRKD3, PRKDC, PRKG1, PRKG2, PRKN, PRKRA, PRKRIP1, PRLHR, PRLR, PRM3,
PRMT1, PRMT2, PRMT2IP, PRMT3, PRMT5, PRMT6, PRMT7, PRMT9, PRND, PRNP, PROC, PROCA1, PROCR, PRODH2, PROK2, PROKR1, PROKR2, PROM1, PRORP, PROS1, PROSER1, PROSER3, PROX1, PRP4K, PRPF18,
PRPF19, PRPF3, PRPF31, PRPF38A, PRPF38B, PRPF4, PRPF40A, PRPF40B, PRPF6, PRPF8, PRPH, PRPS1, PRPS2, PRPSAP1, PRPSAP2, PRR11, PRR12, PRR13, PRR14, PRR14L, PRR15, PRR16, PRR18, PRR19, PRR27,
PRR29, PRR3, PRR34, PRR35, PRR4, PRR5L, PRR7, PRRC1, PRRC2A, PRRC2B, PRRC2C, PRRG2, PRRG3, PRRG4, PRRT1, PRRT1B, PRRT2, PRRT3, PRRX1, PRRX2, PRSS16, PRSS2, PRSS21, PRSS22, PRSS23,
PRSS27, PRSS35, PRSS36, PRSS55, PRTFDC1, PRTG, PRUNE1, PRUNE2, PRX, PRXL2A, PRXL2B, PRXL2C, PSAT1, PSCA, PSD, PSD2, PSD3, PSEN1, PSEN2, PSENEN, PSIP1, PSKH1, PSMA1, PSMA2, PSMA3,
PSMA4, PSMA5, PSMA6, PSMA7, PSMA8, PSMB1, PSMB10, PSMB2, PSMB3, PSMB4, PSMB5, PSMB6, PSMB7, PSMB8, PSMB9, PSMC1, PSMC2, PSMC3, PSMC3IP, PSMC4, PSMC5, PSMC6, PSMD1, PSMD10, PSMD11,
PSMD12, PSMD13, PSMD14, PSMD2, PSMD3, PSMD4, PSMD5, PSMD6, PSMD7, PSMD8, PSMD9, PSME1, PSME2, PSME3, PSME3IP1, PSME4, PSMF1, PSMG1, PSMG2, PSMG3, PSMG4, PSORS1C1, PSPC1, PSPH, PSRC1,
PSTK, PSTPIP1, PSTPIP2, PTAFR, PTAR1, PTBP1, PTBP2, PTBP3, PTCD1, PTCD2, PTCD3, PTCH1, PTCH2, PTCHD4, PTDSS1, PTDSS2, PTEN, PTF1A, PTGDR, PTGDS, PTGER1, PTGER2, PTGER4, PTGES, PTGES2,
PTGES3, PTGES3L, PTGFR, PTGFRN, PTGIS, PTGR1, PTGR2, PTGR3, PTGS1, PTGS2, PTH1R, PTHLH, PTK2, PTK2B, PTK6, PTK7, PTMA, PTMS, PTN, PTOV1, PTP4A1, PTP4A2, PTP4A3, PTPA, PTPDC1,
PTPMT1, PTPN1, PTPN11, PTPN12, PTPN13, PTPN14, PTPN18, PTPN2, PTPN21, PTPN23, PTPN3, PTPN4, PTPN5, PTPN6, PTPN7, PTPN9, PTPRA, PTPRCAP, PTPRD, PTPRE, PTPRF, PTPRG, PTPRH, PTPRJ, PTPRK,
PTPRM, PTPRN, PTPRO, PTPRR, PTPRS, PTPRU, PTPRZ1, PTRH1, PTRH2, PTRHD1, PTS, PTTG1IP, PTX3, PUDP, PUF60, PUM1, PUM2, PUM3, PURA, PURB, PURG, PUS1, PUS10, PUS3, PUS7,
PUS7L, PUSL1, PVALB, PVALEF, PVR, PWP1, PWWP2A, PWWP2B, PWWP3A, PXDC1, PXDN, PXK, PXMP2, PXMP4, PXN, PXT1, PYCARD, PYCR1, PYCR2, PYCR3, PYGB, PYGL, PYGM, PYGO1, PYGO2,
PYM1, PYROXD1, PYROXD2, PYURF, PYY, QARS1, QDPR, QKI, QNG1, QPCT, QPCTL, QPRT, QRFP, QRFPR, QRICH1, QRSL1, QSER1, QSOX1, QSOX2, QTGAL, QTMAN, QTRT1, QTRT2, R3HCC1, R3HCC1L,
R3HDM1, R3HDM2, RAB10, RAB11A, RAB11B, RAB11FIP1, RAB11FIP2, RAB11FIP3, RAB11FIP4, RAB11FIP5, RAB12, RAB13, RAB14, RAB15, RAB17, RAB18, RAB19, RAB1A, RAB1B, RAB20, RAB21, RAB22A, RAB23, RAB24, RAB25,
RAB26, RAB27A, RAB27B, RAB28, RAB29, RAB2A, RAB2B, RAB30, RAB31, RAB32, RAB33A, RAB33B, RAB34, RAB35, RAB36, RAB37, RAB3A, RAB3C, RAB3D, RAB3GAP1, RAB3GAP2, RAB3IL1, RAB3IP, RAB40B, RAB40C,
RAB42, RAB44, RAB4B, RAB5A, RAB5B, RAB5C, RAB5IF, RAB6A, RAB6C, RAB6D, RAB7A, RAB8A, RAB8B, RAB9A, RABAC1, RABEP1, RABEP2, RABEPK, RABGAP1, RABGAP1L, RABGEF1, RABGGTA, RABGGTB, RABIF, RABL3,
RABL6, RAC1, RAC3, RACK1, RAD1, RAD17, RAD21, RAD21L1, RAD23A, RAD23B, RAD50, RAD51, RAD51AP1, RAD51D, RAD52, RAD54B, RAD54L, RAD54L2, RAD9A, RAD9B, RAE1, RAET1L, RAF1, RAG1, RAG2,
RAI1, RAI14, RALA, RALB, RALBP1, RALGAPA1, RALGAPB, RALGDS, RALGPS1, RALGPS2, RALY, RALYL, RAMP1, RAMP2, RAN, RANBP1, RANBP10, RANBP17, RANBP2, RANBP3, RANBP6, RANBP9, RANGAP1, RANGRF, RAP1B,
RAP1GAP, RAP1GAP2, RAP1GDS1, RAP2A, RAP2B, RAP2C, RAPGEF1, RAPGEF2, RAPGEF3, RAPGEF5, RAPGEF6, RAPGEFL1, RAPH1, RARA, RARB, RARG, RARRES1, RARRES2, RARS1, RARS2, RASA1, RASA2, RASA3, RASAL2, RASAL3,
RASD1, RASD2, RASEF, RASGEF1A, RASGEF1B, RASGEF1C, RASGRF1, RASGRF2, RASGRP1, RASGRP2, RASGRP3, RASIP1, RASL11A, RASL11B, RASL12, RASSF1, RASSF10, RASSF4, RASSF5, RASSF6, RASSF7, RASSF8, RAVER1, RAVER2, RAX,
RB1, RB1CC1, RBAK, RBBP4, RBBP5, RBBP6, RBBP7, RBBP8, RBBP9, RBCK1, RBFA, RBFOX2, RBIS, RBKS, RBL1, RBL2, RBM10, RBM12, RBM12B, RBM14, RBM15, RBM15B, RBM17, RBM18, RBM19,
RBM20, RBM22, RBM23, RBM24, RBM25, RBM26, RBM27, RBM28, RBM3, RBM33, RBM34, RBM38, RBM39, RBM4, RBM42, RBM43, RBM45, RBM47, RBM48, RBM4B, RBM5, RBM6, RBM7, RBM8A, RBMS1,
RBMS2, RBMS3, RBMX, RBMXL1, RBP1, RBP5, RBPJ, RBPJL, RBPMS, RBPMS2, RBSN, RBX1, RC3H1, RC3H2, RCAN1, RCAN2, RCAN3, RCBTB1, RCBTB2, RCC1, RCC1L, RCC2, RCCD1, RCE1, RCHY1,
RCL1, RCN1, RCN2, RCN3, RCOR1, RCOR2, RCOR3, RCSD1, RDH10, RDH11, RDH13, RDH14, RDH5, RDX, RECQL, RECQL4, RECQL5, REEP1, REEP2, REEP3, REEP4, REEP5, REEP6, REL, RELA,
RELB, RELCH, RELL1, RELL2, RELN, RELT, REM2, REN, REPIN1, REPS1, RER1, RERE, RERG, RESF1, REST, RET, RETREG1, RETREG2, RETREG3, RETSAT, REV1, REV3L, REX1BD, REXO1, REXO2,
REXO4, REXO5, RFC1, RFC2, RFC4, RFC5, RFESD, RFFL, RFK, RFLNA, RFNG, RFPL3, RFT1, RFTN1, RFWD3, RFX1, RFX2, RFX3, RFX4, RFX5, RFX6, RFX7, RFX8, RFXANK, RFXAP,
RGCC, RGL1, RGL2, RGMA, RGMB, RGP1, RGS1, RGS10, RGS11, RGS12, RGS13, RGS14, RGS16, RGS17, RGS19, RGS2, RGS20, RGS3, RGS4, RGS5, RGS6, RGS7, RGS7BP, RGS9, RGS9BP,
RHBDD1, RHBDD2, RHBDD3, RHBDF1, RHBDF2, RHBDL1, RHBDL2, RHBDL3, RHBG, RHCE, RHCG, RHEB, RHEBL1, RHNO1, RHOA, RHOB, RHOBTB1, RHOBTB2, RHOBTB3, RHOC, RHOD, RHOF, RHOG, RHOH, RHOQ,
RHOT1, RHOT2, RHOV, RHPN1, RHPN2, RIBC1, RIC1, RIC3, RIC8A, RIC8B, RICTOR, RIDA, RIF1, RIGI, RIIAD1, RILP, RILPL1, RILPL2, RIMBP2, RIMKLA, RIMKLB, RIMOC1, RIMS1, RIMS2, RIN1,
RIN2, RIN3, RING1, RINT1, RIOK1, RIOK2, RIOX1, RIOX2, RIPK1, RIPK2, RIPK4, RIPOR1, RIPPLY2, RIPPLY3, RIT1, RITA1, RLF, RLIG1, RLIM, RMC1, RMDN1, RMDN2, RMDN3, RMI1, RMI2,
RMND1, RMND5A, RMND5B, RMP64, RNASE11, RNASE4, RNASEH1, RNASEH2A, RNASEH2B, RNASEH2C, RNASEK, RNASEK-C17orf49, RNASET2, RND1, RND2, RND3, RNF10, RNF103, RNF11, RNF111, RNF113A, RNF114, RNF115, RNF121, RNF123,
RNF125, RNF126, RNF13, RNF135, RNF138, RNF139, RNF14, RNF141, RNF144B, RNF145, RNF146, RNF149, RNF150, RNF151, RNF152, RNF157, RNF166, RNF167, RNF168, RNF169, RNF170, RNF175, RNF180, RNF181, RNF182,
RNF185, RNF187, RNF19A, RNF19B, RNF2, RNF20, RNF207, RNF208, RNF212, RNF212B, RNF213, RNF214, RNF215, RNF216, RNF217, RNF220, RNF222, RNF223, RNF224, RNF225, RNF24, RNF25, RNF26, RNF31, RNF32,
RNF34, RNF38, RNF4, RNF40, RNF41, RNF43, RNF44, RNF5, RNF6, RNF7, RNF8, RNFT1, RNFT2, RNGTT, RNH1, RNLS, RNMT, RNPEP, RNPEPL1, RNPS1, RO60, ROBO1, ROBO2, ROBO3, ROCK1,
ROCK2, ROGDI, ROM1, ROMO1, ROPN1L, ROR1, ROR2, RORA, RORB, RORC, RP1L1, RP2, RP9, RPA1, RPA2, RPA3, RPAIN, RPAP1, RPAP2, RPAP3, RPE, RPF2, RPGR, RPGRIP1L, RPH3AL,
RPIA, RPL10, RPL10A, RPL11, RPL12, RPL13, RPL13A, RPL14, RPL15, RPL17, RPL17-C18orf32, RPL18, RPL18A, RPL19, RPL21, RPL22, RPL22L1, RPL23, RPL23A, RPL24, RPL26, RPL26L1, RPL27, RPL27A, RPL28,
RPL29, RPL3, RPL30, RPL31, RPL32, RPL34, RPL35, RPL35A, RPL36, RPL36A, RPL36A-HNRNPH2, RPL36AL, RPL37, RPL37A, RPL39, RPL39L, RPL3L, RPL4, RPL41, RPL5, RPL6, RPL7, RPL7A, RPL7L1, RPL8,
RPL9, RPLP0, RPLP1, RPLP2, RPN1, RPN2, RPP14, RPP25, RPP25L, RPP30, RPP40, RPRD1A, RPRD1B, RPRD2, RPRML, RPS10, RPS10-NUDT3, RPS11, RPS12, RPS13, RPS14, RPS15, RPS15A, RPS16, RPS17,
RPS18, RPS19, RPS19BP1, RPS2, RPS20, RPS21, RPS23, RPS24, RPS25, RPS26, RPS27, RPS27A, RPS27L, RPS28, RPS29, RPS3, RPS3A, RPS4X, RPS4Y1, RPS5, RPS6, RPS6KA1, RPS6KA2, RPS6KA4, RPS6KA5,
RPS6KB1, RPS6KB2, RPS6KC1, RPS7, RPS8, RPS9, RPSA, RPTOR, RPUSD1, RPUSD2, RPUSD3, RPUSD4, RRAGA, RRAGB, RRAGC, RRAGD, RRAS, RRAS2, RRBP1, RREB1, RRM1, RRM2, RRM2B, RRN3, RRP1,
RRP12, RRP15, RRP1B, RRP36, RRP7A, RRP8, RRP9, RRS1, RSAD1, RSAD2, RSBN1, RSBN1L, RSF1, RSL1D1, RSL24D1, RSPH1, RSPH14, RSPH3, RSPH4A, RSPH6A, RSPH9, RSPO2, RSPO3, RSPO4, RSPRY1,
RSRC1, RSRC2, RSRP1, RSU1, RTBDN, RTCA, RTEL1, RTEL1-TNFRSF6B, RTF1, RTKN, RTKN2, RTL10, RTL8A, RTL8B, RTL8C, RTN1, RTN2, RTN3, RTN4, RTN4IP1, RTN4R, RTN4RL1, RTN4RL2, RTRAF, RTTN,
RUBCN, RUFY1, RUFY2, RUFY3, RUFY4, RUMY1, RUNDC1, RUNDC3A, RUNX1, RUNX1T1, RUNX2, RUNX3, RUSC1, RUSC2, RUSF1, RUVBL1, RUVBL2, RWDD1, RWDD2A, RWDD2B, RWDD3, RWDD4, RXFP4, RXRA, RXRB,
RXRG, RXYLT1, RYBP, RYK, RYR2, RYR3, S100A1, S100A10, S100A11, S100A13, S100A14, S100A16, S100A2, S100A3, S100A4, S100A5, S100A6, S100PBP, S1PR1, S1PR2, S1PR3, S1PR5, SAAL1, SACK1B, SACK1C,
SACK1D, SACK1E, SACK1F, SACK1G, SACK1H, SACM1L, SACS, SAE1, SAFB, SAFB2, SALL1, SALL2, SALL3, SALL4, SAMD10, SAMD11, SAMD13, SAMD14, SAMD15, SAMD3, SAMD4A, SAMD4B, SAMD5, SAMHD1, SAMM50,
SAMSN1, SAMTOR, SANBR, SAP130, SAP18, SAP30, SAP30BP, SAP30L, SAPCD2, SAR1A, SAR1B, SARAF, SARM1, SARNP, SARS1, SARS2, SART1, SART3, SASH1, SASS6, SAT1, SAT2, SATB1, SATB2, SATL1,
SAV1, SAXO1, SAXO2, SAXO5, SAXO6, SAYSD1, SBDS, SBF1, SBF2, SBK1, SBK3, SBNO1, SBNO2, SC5D, SCAF1, SCAF11, SCAF4, SCAF8, SCAI, SCAMP1, SCAMP2, SCAMP3, SCAMP4, SCAMP5, SCAND1,
SCAND3, SCAP, SCAPER, SCARA3, SCARA5, SCARB2, SCARF1, SCARF2, SCCPDH, SCD, SCD5, SCFD1, SCG3, SCGB2B2, SCGB3A2, SCHIP1, SCLT1, SCLY, SCMH1, SCML1, SCML2, SCN1B, SCN2B, SCN3A, SCN4B,
SCN5A, SCN9A, SCNM1, SCNN1A, SCNN1B, SCNN1G, SCO1, SCO2, SCOC, SCP2, SCPEP1, SCRIB, SCRN1, SCRN2, SCRN3, SCRT1, SCRT2, SCT, SCUBE1, SCUBE2, SCUBE3, SCYL1, SCYL2, SCYL3, SDAD1,
SDC1, SDC2, SDC3, SDC4, SDCBP, SDCBP2, SDCCAG8, SDE2, SDF2, SDF2L1, SDF4, SDHA, SDHAF1, SDHAF2, SDHAF4, SDHB, SDHC, SDHD, SDK1, SDK2, SDR39U1, SDR9C7, SDSL, SEC11A, SEC11C,
SEC13, SEC14L1, SEC14L2, SEC14L4, SEC14L5, SEC16A, SEC16B, SEC22A, SEC22B, SEC22C, SEC23A, SEC23B, SEC23IP, SEC24A, SEC24B, SEC24C, SEC24D, SEC31A, SEC61A1, SEC61A2, SEC61B, SEC61G, SEC62, SEC63, SECISBP2,
SECISBP2L, SECTM1, SEH1L, SEL1L, SEL1L2, SEL1L3, SELE, SELENBP1, SELENOF, SELENOH, SELENOI, SELENOK, SELENOM, SELENOP, SELENOS, SELENOT, SELENOV, SELENOW, SEM1, SEMA3A, SEMA3C, SEMA3D, SEMA3E, SEMA3F, SEMA3G,
SEMA4A, SEMA4B, SEMA4C, SEMA4F, SEMA4G, SEMA5A, SEMA5B, SEMA6A, SEMA6C, SEMA6D, SEMA7A, SEMG2, SENP1, SENP2, SENP3, SENP3-EIF4A1, SENP5, SENP6, SENP7, SENP8, SEPHS1, SEPHS2, SEPSECS, SEPTIN1, SEPTIN10,
SEPTIN11, SEPTIN2, SEPTIN3, SEPTIN5, SEPTIN6, SEPTIN7, SEPTIN8, SEPTIN9, SERAC1, SERBP1, SERF2, SERGEF, SERHL2, SERINC1, SERINC2, SERINC3, SERINC4, SERINC5, SERP1, SERP2, SERPINB1, SERPINB5, SERPINB6, SERPINB8, SERPINB9,
SERPINE1, SERPINE2, SERPINF2, SERPING1, SERPINH1, SERPINI1, SERTAD1, SERTAD2, SERTAD3, SERTAD4, SESN1, SESN2, SESTD1, SET, SETBP1, SETD1A, SETD1B, SETD2, SETD3, SETD4, SETD5, SETD6, SETD7, SETD9, SETDB1,
SETDB2, SETX, SEZ6, SEZ6L, SEZ6L2, SF1, SF3A1, SF3A2, SF3A3, SF3B1, SF3B2, SF3B3, SF3B4, SF3B5, SF3B6, SFI1, SFMBT1, SFMBT2, SFN, SFPQ, SFR1, SFRP1, SFRP2, SFRP5, SFSWAP,
SFT2D1, SFT2D2, SFT2D3, SFTA2, SFTA3, SFTPC, SFXN2, SFXN3, SFXN4, SFXN5, SGCA, SGCB, SGCE, SGCZ, SGF29, SGIP1, SGK1, SGK3, SGMS1, SGMS2, SGO1, SGO2, SGPL1, SGPP1, SGPP2,
SGSH, SGSM2, SGSM3, SGTA, SGTB, SH2B1, SH2B2, SH2B3, SH2D3A, SH2D3C, SH2D4A, SH2D4B, SH2D5, SH2D6, SH2D7, SH3BGR, SH3BGRL, SH3BGRL3, SH3BP2, SH3BP4, SH3BP5, SH3BP5L, SH3D19, SH3GL1, SH3GL2,
SH3GLB1, SH3GLB2, SH3KBP1, SH3PXD2A, SH3PXD2B, SH3RF1, SH3RF2, SH3RF3, SH3TC1, SH3YL1, SHANK1, SHANK2, SHARPIN, SHB, SHBG, SHC1, SHC2, SHC3, SHC4, SHCBP1, SHD, SHF, SHFL, SHH, SHISA2,
SHISA3, SHISA4, SHISA5, SHISA6, SHISA8, SHISA9, SHISAL2A, SHISAL2B, SHKBP1, SHLD1, SHLD2, SHLD3, SHMT1, SHMT2, SHOC2, SHOX, SHOX2, SHPK, SHPRH, SHROOM1, SHROOM3, SIAE, SIAH1, SIAH2, SIDT1,
SIDT2, SIGIRR, SIGLEC8, SIGMAR1, SIK2, SIK3, SIKE1, SIL1, SIM1, SIM2, SIN3A, SIN3B, SINHCAF, SIPA1, SIPA1L1, SIPA1L3, SIRAL1, SIRPA, SIRT1, SIRT2, SIRT3, SIRT4, SIRT5, SIRT6, SIRT7
